PD120593
Homo sapiens, Probes & Drugs

Targets (7):
- AMPC: biochemical pActivity 4.05
- FBXO3 (F-box protein 3): biochemical pActivity 4.75
- FFP: biochemical pActivity 4.7
- KDM4E (lysine demethylase 4E): biochemical pActivity 4.7
- MAPT (microtubule associated protein tau): biochemical pActivity 4.72
- PKM (pyruvate kinase M1/2): biochemical pActivity 4.8
- TGR: biochemical pActivity 4.3
